Organism: Homo sapiens
Source: Enrichr library MAGMA Drugs and Diseases
Set type: genes mapped to variants associated with a trait
Resource: https://github.com/nybell/drugsets/tree/main/DATA/GENESETS

Genes (9):
IDO1 GPR139 BAZ2B KYAT1 SLC36A1 CASR SLC22A2 WARS2 EHMT2

Gene list: Bloating
